GO term: negative regulation of polyamine transmembrane transport
Species: Macaca mulatta
Database: Gene Ontology annotations
Description: Any process that stops, prevents or reduces the frequency, rate or extent of polyamine transmembrane transport.
Identifier: GO:1902268
Synonyms: down regulation of polyamine transmembrane transport; down-regulation of polyamine transmembrane transport; downregulation of polyamine transmembrane transport
Parent terms: is a negative regulation of transmembrane transport; is a regulation of polyamine transmembrane transport
Regulates: negatively regulates polyamine transmembrane transport
Aspect: biological process
Evidence codes: IEA electronic annotation

Genes annotated directly (3):
- OAZ3 (ornithine decarboxylase antizyme 3): involved in, IEA
- OAZ2 (ornithine decarboxylase antizyme 2): involved in, IEA
- OAZ1 (ornithine decarboxylase antizyme 1): involved in, IEA
